Gene set: Carcinoid syndrome
Species: Homo sapiens
Database: Enrichr library Rare Diseases GeneRIF ARCHS4 Predictions
Set type: genes associated with a disease
Resource: https://www.ncbi.nlm.nih.gov/gene/about-generif

Genes (200):
FURIN, ESRRA, STRN4, SH3BP1, SLC12A7, DOT1L, PCNX3, ILRUN, HEPACAM2, CAPN15, LAMP1, ISY1-RAB43, ACIN1, NBEAL2, MAFB, TBC1D2B, DGKQ, ANAPC2, CLPTM1, MLLT6, MED25, GNA11, ZMIZ2, APH1A, MAN2B1,
PACSIN2, ZNF710, ARHGEF11, MAPKAPK2, TMEM127, CIC, USH1C, TEP1, PLXNB2, TMEM63B, MGAT1, DENND4B, GNAI2, KIAA2013, CSNK1G2, RBM47, SBNO2, IGF2R, GNB1, RAB5C, TMEM176B, FBRSL1, TLN1, PLXND1, EIF4G1,
STAT6, DCAF15, AKT1, NOP9, ERF, GAK, ATXN2L, NUCB1, TPCN1, ARAP1, MINK1, TYK2, GAA, HNRNPUL1, CCAR2, TBC1D9B, GRINA, LRP10, GC, KLF13, AP3D1, PITPNM1, RAP1GAP2, MGAT4B, SEC16A,
PNPLA6, INPPL1, ITPK1, TRRAP, FBXL19, WDTC1, GNB2, ZSWIM8, CDC42BPB, SUSD6, MYH14, SREBF2, USP19, KDM2A, MAPK13, CHMP4B, PPP6R1, ARHGEF16, PRRC2B, SRCAP, RXRA, ATXN7L3, WDR81, KDM5C, ATG2A,
SRRM2, ENGASE, PKD1P1, ANXA11, ABCD1, LRP5, SDF4, MGRN1, ELF4, OGFR, USF2, TGOLN2, HNRNPL, TM4SF4, INTS1, FBRS, HIRA, HTT, INF2, SF1, SEPTIN9, TNRC18, PGAP6, MYO1D, NACC1,
TRAPPC10, GRAMD4, RAPGEF1, KLF16, TCF20, REXO1, MMP15, TMEM176A, OGDH, PPP1R12C, HCFC1, TRAPPC14, PLCB3, TFE3, RAB35, IRAK1, SBF1, PRRC2A, ZC3H7B, EEF2, FAM120A, CANT1, NFE2L1, AP1B1, SLC4A2,
SLC38A10, BLTP2, CLUH, GLYR1, TRIM28, ARHGEF18, SCAF1, GATAD2A, MAP3K11, LASP1, PPP1R9B, VASP, REPIN1, CNOT3, SYMPK, SLC36A1, KMT2B, SMG5, ZDHHC5, NUMA1, MARK2, SUPT6H, PRR12, ATP2A3, ZNF865,
MOGS, CTDSP1, NEURL4, TMEM259, RP11-958N24.1, MYH9, GCN1, PTPN23, ARHGEF10L, SUN2, GRK2, XAB2, ZNF592, TAOK2, BAG6, PLEKHM2, CHD3, MYO9B, UPF1, PRPF8, DNM2, PBX2, PHRF1, SIPA1L3, U2AF2
